Cul4A-RING E3 ubiquitin ligase complex (GO:0031464)
Mus musculus, miEAA, GO Annotations indirect mature

microRNAs (5):
mmu-miR-124-3p, mmu-miR-34b-5p, mmu-miR-539-5p, mmu-miR-541-5p, mmu-miR-706
